# REMIMAZOLAM BESYLATE

Organism: Homo sapiens
Source: DGIdb

Targets (16):
- GABRG3 (gamma-aminobutyric acid type A receptor subunit gamma3): positive modulator; ChEMBL
- GABRA1 (gamma-aminobutyric acid type A receptor subunit alpha1): positive modulator; ChEMBL
- GABRG2 (gamma-aminobutyric acid type A receptor subunit gamma2): positive modulator; ChEMBL
- GABRB2 (gamma-aminobutyric acid type A receptor subunit beta2): positive modulator; ChEMBL
- GABRD (gamma-aminobutyric acid type A receptor subunit delta): positive modulator; ChEMBL
- GABRA2 (gamma-aminobutyric acid type A receptor subunit alpha2): positive modulator; ChEMBL
- GABRA5 (gamma-aminobutyric acid type A receptor subunit alpha5): positive modulator; ChEMBL
- GABRB3 (gamma-aminobutyric acid type A receptor subunit beta3): positive modulator; ChEMBL
- GABRA6 (gamma-aminobutyric acid type A receptor subunit alpha6): positive modulator; ChEMBL
- GABRE (gamma-aminobutyric acid type A receptor subunit epsilon): positive modulator; ChEMBL
- GABRB1 (gamma-aminobutyric acid type A receptor subunit beta1): positive modulator; ChEMBL
- GABRA3 (gamma-aminobutyric acid type A receptor subunit alpha3): positive modulator; ChEMBL
- GABRP (gamma-aminobutyric acid type A receptor subunit pi): positive modulator; ChEMBL
- GABRG1 (gamma-aminobutyric acid type A receptor subunit gamma1): positive modulator; ChEMBL
- GABRQ (gamma-aminobutyric acid type A receptor subunit theta): positive modulator; ChEMBL
- GABRA4 (gamma-aminobutyric acid type A receptor subunit alpha4): positive modulator; ChEMBL
